Disease: Neu-Laxova syndrome 2
Species: Homo sapiens
Database: Rat Genome Database disease ontology annotations
Description: A serine deficiency that is characterized by multiple fatal malformations including ichthyosis, microcephaly, central nervous system abnormalities, limb deformities, intrauterine growth restriction, proptosis, anasarca, and micrognathia, and has material basis in autosomal recessive inheritance of mutation in the PSAT1 gene on chromosome 9q21.1, causing issues producing the amino acid serine.
Identifier: DOID:0080075
Parent terms: is a serine deficiency; is a Multiple Abnormalities
Evidence codes: IAGP association of genotype and phenotype

Genes annotated directly (1):
- PSAT1 (phosphoserine aminotransferase 1): IAGP from ClinVar; IAGP from OMIM; IAGP from ClinVar PMID:16199547; 5 more
